Relations of Homo sapiens C2orf73 in MSigDB transcription factor motif sets, through Pathway Commons

C2orf73 has its expression controlled by FOXI1; MIF; NF1; NRF1; POU2F1; RFX1.